Organism: Rattus norvegicus
Source: miEAA, GO Annotations indirect mature

microRNAs (1):
- rno-miR-31a-5p

microRNA set: spinal cord motor neuron cell fate specification (GO:0021520)
